GO term: regulation of cell-matrix adhesion
Species: Mus musculus
Database: Gene Ontology annotations
Description: Any process that modulates the frequency, rate or extent of attachment of a cell to the extracellular matrix.
Identifier: GO:0001952
Parent terms: is a regulation of cell-substrate adhesion
Regulates: regulates cell-matrix adhesion
Child terms with annotated genes: negative regulation of cell-matrix adhesion (43); positive regulation of cell-matrix adhesion (74); regulation of focal adhesion assembly (75); regulation of endothelial cell-matrix adhesion (8); regulation of smooth muscle cell-matrix adhesion (6)
Aspect: biological process
Evidence codes: IBA biological aspect of ancestor; IDA direct assay; IEA electronic annotation; IGI genetic interaction; IMP mutant phenotype; ISO sequence orthology; ISS sequence or structural similarity

Genes annotated directly (13):
- Bst1 (bone marrow stromal cell antigen 1): involved in, ISO
- Mink1 (misshapen-like kinase 1 (zebrafish)): involved in, IEA; ISO
- Nf1 (neurofibromin 1): acts upstream of or within, IMP PMID:16405917
- Ddr1 (discoidin domain receptor family, member 1): acts upstream of or within, IMP PMID:12397034
- Onecut2 (one cut domain, family member 2): acts upstream of or within, IGI with Onecut1 PMID:17936262
- Bcl2 (B cell leukemia/lymphoma 2): acts upstream of or within, IMP PMID:15292044
- Tsc1 (TSC complex subunit 1): involved in, ISO
- Pkhd1 (polycystic kidney and hepatic disease 1): involved in, ISS
- Thy1 (thymus cell antigen 1, theta): involved in, IEA; ISO
- Onecut1 (one cut domain, family member 1): acts upstream of or within, IGI with Onecut2 PMID:17936262
- Myf5 (myogenic factor 5): acts upstream of or within, IMP PMID:16554364
- Emp2 (epithelial membrane protein 2): involved in, IDA PMID:12189152; IBA
- Pik3cb (phosphatidylinositol-4,5-bisphosphate 3-kinase catalytic subunit beta): acts upstream of or within, IMP PMID:15834429; ISO PMID:25139353

Further genes annotated to more specific terms (131):
Abl1 Acer2 Actg1 Acvrl1 Adam15 Ajap1 Ankrd28 Apod Arhgap6 Bcl6 Camsap3 Capn2 Cask Ccl21a Ccl21b Ccl25 Ccl28 Cd36 Cd3e Cdh13 Cdk6 Cdkn2a Cfl1 Cib1 Clasp1
Clasp2 Col16a1 Coro1c Cripto Csf1 Cttn Cul5 Dag1 Dapk3 Dicer1 Disc1 Dlc1 Dmd Dmtn Dusp22 Dusp3 Efemp2 Efna5 Enpp2 Epb41l5 Epha1 Epha3 Fam107a Fermt1 Fermt2
Fmn1 Fut1 Fut2b Gdpd2 Gfus Gpm6b Grem1 Gsk3b Hoxa7 Hpse Hrg Ilk Iqgap1 Iqsec1 Itgb1bp1 Itgb3 Jag1 Jup Kdr Ldb1 Limch1 Lims1 Lrp1 Macf1 Map4k4
Mmp12 Mmp14 Muc4 Myh9 Myoc Nexmif Ninj1 Nrp1 Osbpl3 Pcsk5 Peak1 Phldb2 Pik3r1 Plau Plekha2 Plet1 Plpp3 Poldip2 Postn Ppm1f Prkca Prkcz Pten Ptk2 Ptk2b
Ptpn11 Ptpra Ptprj Rab40c Rac1 Rasa1 Rcc2 Rhod Rin2 Rnf7 Rnf7l Rock1 Rras S100a10 Sdc4 Sema3e Serpine1 Skap1 Slk Smad3 Src Tek Thbs1 Trem1 Utrn
Vapa Vcl Vegfa Vegfc Wdpcp Wnt4
